Organism: Drosophila melanogaster
Source: TargetScan Fly 7.2
Method: predicted from conserved seed matches in 3' UTRs; 8mer sites are usually the strongest, then 7mer-m8 and 7mer-A1

Predicted targets whose best site is 7mer-a1 (14):
- CG46308 (uncharacterized protein)
- CG4949 (uncharacterized protein)
- CG8613 (uncharacterized protein)
- CG8765 (uncharacterized protein)
- Cirl (Calcium-independent receptor for alpha-latrotoxin)
- EloA (Elongin A)
- kay (kayak)
- mEFTu2 (mitochondrial translation elongation factor Tu 2)
- Orp8 (Oxysterol-binding protein-related protein 8)
- px (plexus)
- tmod (tropomodulin)
- tyf (twenty-four)
- Vps26 (Vacuolar protein sorting 26)
- wge (winged eye)

Predicted targets whose best site is 7mer-m8 (36):
- Adar (Adenosine deaminase acting on RNA)
- Adat1 (Adenosine deaminase, tRNA-specific 1)
- Ance-3 (Ance-3)
- B-H1 (BarH1)
- babos (babos)
- bru3 (bruno 3)
- CG10803 (uncharacterized protein)
- CG11889 (uncharacterized protein)
- CG15465 (uncharacterized protein)
- CG31279 (uncharacterized protein)
- CG32278 (uncharacterized protein)
- CG32369 (uncharacterized protein)
- CG32447 (uncharacterized protein)
- CG46244 (uncharacterized protein)
- CG9948 (uncharacterized protein)
- da (daughterless)
- Dgk (Diacyl glycerol kinase)
- dpr11 (defective proboscis extension response 11)
- esn (espinas)
- FANCI (Fanconi anemia complementation group I)
- Fie (Fire exit)
- Gr61a (Gustatory receptor 61a)
- IscU (Iron-sulfur cluster assembly enzyme)
- Pak3 (Pak3)
- para (paralytic)
- Pex7 (Peroxin 7)
- Poxm (Pox meso)
- Ppat-Dpck (Bifunctional Phosphopantetheine adenylyltransferase - Dephospho-CoA kinase)
- Psf3 (Partner of Sld Five 3)
- Rack1 (Receptor of activated protein kinase C 1)
- Raf (Raf oncogene)
- rhea (rhea)
- RpL41 (Ribosomal protein L41)
- Saf-B (Scaffold attachment factor B)
- Smyd4-4 (SET and MYND domain containing, class 4, member 4)
- THADA (THADA)

Predicted targets whose best site is 8mer (18):
- Ca-alpha1T (Ca[2+]-channel protein alpha[[1]] subunit T)
- CG11106 (uncharacterized protein)
- CG11141 (uncharacterized protein)
- CG14982 (uncharacterized protein)
- CG18265 (uncharacterized protein)
- CG42512 (uncharacterized protein)
- CG7378 (uncharacterized protein)
- drn (doctor no)
- kz (kurz)
- mura (murashka)
- olf413 (olf413)
- Or10a (Odorant receptor 10a)
- Or45a (Odorant receptor 45a)
- plum (plum)
- PTP-ER (Protein tyrosine phosphatase-ERK/Enhancer of Ras1)
- Rilpl (Rab interacting lysosomal protein like)
- RSG7 (Regulator of G-protein signaling 7)
- Ubqn (Ubiquilin)

microRNA family: miR-969-5p
